larval ventral multidendritic neuron vdaA
Drosophila melanogaster, FlyBase phenotype annotations (phenotypic class, or the anatomical structure affected)

Larval class II multidendritic neuron with its soma in a relatively anterior position in the ventral vdaA-D cluster (Grueber et al., 2003; Orgogozo and Grueber, 2005; Veling et al., 2019). Its axon fasciculates with the segmental nerve (Campos-Ortega and Hartenstein, 1997).

Identifier: FBbt:00002055
Synonyms: vmd4
Parent terms: is a larval segmental nerve sensory neuron; is a larval ventral cluster group multidendritic neuron; is a larval multidendritic class II neuron

Genes whose perturbation gives this phenotype (2):
- insc (inscuteable): insc<22> (increased number) PMID:11171389
- Iswi (Imitation SWI): Iswi<2> (third instar larval stage) PMID:33980485
